Organism: Homo sapiens
Source: miEAA, NPInter mature

microRNAs (46):
hsa-miR-15a-3p, hsa-miR-149-3p, hsa-miR-497-3p, hsa-miR-15b-3p, hsa-miR-455-3p, hsa-miR-484, hsa-miR-135b-3p, hsa-miR-4644, hsa-miR-1225-3p, hsa-miR-320d, hsa-miR-145-3p, hsa-miR-940, hsa-miR-1275, hsa-miR-10b-3p, hsa-miR-539-5p, hsa-miR-765, hsa-miR-424-3p, hsa-miR-195-3p, hsa-miR-135a-5p, hsa-miR-148b-3p, hsa-miR-152-3p, hsa-miR-361-3p, hsa-miR-320b, hsa-miR-637, hsa-miR-6088,
hsa-miR-1321, hsa-miR-185-3p, hsa-miR-1913, hsa-miR-1207-3p, hsa-miR-143-3p, hsa-miR-4770, hsa-miR-296-3p, hsa-miR-1915-3p, hsa-miR-503-5p, hsa-miR-423-3p, hsa-miR-16-1-3p, hsa-miR-3184-5p, hsa-miR-151a-3p, hsa-miR-148a-3p, hsa-miR-320c, hsa-miR-324-3p, hsa-miR-6838-5p, hsa-miR-4306, hsa-miR-4270, hsa-miR-320a-3p, hsa-miR-5195-3p

microRNA set: DYRK1B
